# growth in exponential phase: decreased rate (acetate)

Organism: Saccharomyces cerevisiae S288C
Source: Saccharomyces Genome Database phenotype annotations

Genes whose perturbation gives this phenotype (2):
- PKP1 (protein kinase PKP1): null, classical genetics PMID:17918780
- PKP2 (protein kinase PKP2): null, classical genetics PMID:17918780

Parent terms: is a growth in exponential phase: decreased rate
